Nasogastric tube feeding in infancy
Homo sapiens, DisGeNET, all sources

UMLS: C4023343
Class: Finding

Score 0.1 to 0.3 (12):
- ATP5F1D (ATP synthase F1 subunit delta)
- H3-3A (H3.3 histone A)
- MECP2 (methyl-CpG binding protein 2)
- MT-TE (mitochondrially encoded tRNA glutamic acid)
- PURA (purine rich element binding protein A)
- KMT2D (lysine methyltransferase 2D)
- PDE10A (phosphodiesterase 10A)
- PUF60 (poly(U) binding splicing factor 60)
- GMNN (geminin DNA replication inhibitor)
- TRMU (tRNA mitochondrial 2-thiouridylase)
- GPT2 (glutamic--pyruvic transaminase 2)
- COG7 (component of oligomeric golgi complex 7)
